Organism: Homo sapiens
Source: TransmiR v3, ChIP-seq

Level 1: binding at a predicted promoter (18):
hsa-mir-10396a hsa-mir-12136 hsa-mir-1302-10 hsa-mir-1302-3 hsa-mir-2467 hsa-mir-26a-1 hsa-mir-340 hsa-mir-3648-2 hsa-mir-4440 hsa-mir-4441 hsa-mir-4520-2 hsa-mir-4793 hsa-mir-626 hsa-mir-6728 hsa-mir-6752 hsa-mir-6835 hsa-mir-6859-2 hsa-mir-7-3

Level 2: binding at a promoter supported by high-throughput data (18):
hsa-mir-3680-1 hsa-mir-4503 hsa-mir-6512 hsa-mir-5001 hsa-mir-6859-3 hsa-mir-762 hsa-mir-591 hsa-mir-6070 hsa-mir-1253 hsa-mir-3121 hsa-mir-3115 hsa-mir-4515 hsa-mir-586 hsa-mir-4519 hsa-mir-4774 hsa-mir-5000 hsa-mir-6866 hsa-mir-2909

Transcription factor: LBX2 (ladybird homeobox 2)
